Compound: TBCA
Species: Homo sapiens
Database: Probes & Drugs

Targets (4):
- EIF2AK2 (eukaryotic translation initiation factor 2 alpha kinase 2): biochemical pActivity 5.16
- CSNK2A2 (casein kinase 2 alpha 2): biochemical pActivity 6.96
- CSNK2B (casein kinase 2 beta): biochemical pActivity 7.04
- CSNK2A1 (casein kinase 2 alpha 1): biochemical pActivity 7.04
